Organism: Homo sapiens
Source: ChEA3 tissue library, colon
Content: genes co-expressed with the factor in samples of this tissue

Co-expressed genes (300):
WHAMMP3, FAM186A, ZNF829, LINC00680, NPAP1, CTD-2554C21.2, RP1, ZNF813, TPTE2P2, PDE11A, MAGI2, ZNF559, ZNF660, SNTN, ARHGAP28, ZNF611, TNR, CYP46A1, FAM74A4, ZNF530, ZNF891, ASPA, ZNF333, FAM47E, CFAP92,
RP11-266L9.1, DYNAP, HYDIN, ERICH3, RP11-483G21.3, ZNF605, GTF2IP7, RHD, KIAA2012, ANKRD20A3P, PKD2L2, TP63, CCDC30, CCDC144A, UNC80, CECR7, LLNLF-187D8.1, RP11-169L17.3, ZNF383, MYO1H, WHAMMP2, PLEKHA5, C10orf67, SLC22A25, LASP1NB,
DMC1, FGF13, RGSL1, ZNF774, ZFP82, KCNB1, SLITRK5, KLF8, CFL1P1, GOLGA2P11, TPTEP1, BBIP1, ESR2, PRAMEF14, CFAP69, C2orf92, ANKRD30BP2, SPTLC3, ZNF470, RSKR, ZC3H6, SLC47A1, TRIM64B, CATSPER2, NEGR1,
NDE1P2, RORB, SSTR2, TIGD1, ZNF154, ERVW-1, FRRS1L, CYP4F8, AKR1B15, TPH2, ZNF675, SHISAL2A, INSL6, ZNF599, ZNF385C, SULT1C5P, RP11-304C16.3, SDAD1P3, ZSCAN30, ADAM32, DMAC2L, AC008132.13, ZNF101, BPIFA4P, SUCLG2P4,
ZNF480, NANOGP1, C1orf141, CYB5R5, ZNF382, AMY1A, ABCA9, ZNF471, ANKRD20A19P, KLRD1, SRGAP2C, FRK, NANOG, SLFN12L, FAM227A, AC011242.5, FBXW12, GRM1, CTC-559E9.13, TRAPPC3L, CCDC38, SNAPC5P1, AC027612.3, ANKRD20A5P, OR7E46P,
KIF6, CNR2, PRDM5, ADAM3B, KYNU, SNX31, VRTN, AC009313.2, PDE4DIP, RP11-185O21.1, HTN1, C1DP5, CFAP251, OR9K1P, SV2B, C1orf87, SAMD7, SPATA6L, INTU, NTRK3, CACNB4, KCNV1, SCRG1, ZNF626, CCDC122,
SERPINB10, ACSM5P1, PGBD2, ZNF765, PRAMEF35P, AP002962.1, OR11A1, GSTT4, PMCHL2, SHC4, KRTAP5-7, IQCF3, SCAND2P, ZNF571, CXADRP2, MYCBPAP, TMEM213, PIEZO1P2, CACNA1A, RP11-139G7.1, OR13C2, TCTN1, RP11-507M3.1, TTC7B, FBXO15,
TTC6, FRG2MP, SZT2, RP1-274L7.4, USP32P1, WTIP, ZNF37BP, RP11-74M13.4, CCDC144BP, BMPR1B, SLC19A4P, NXNL2, RP5-1000K24.2, SLC1A6, ARMS2, ATP5F1AP10, APOL4, CEP41, CACNG8, PUS7L, TPRXL, OR4D10, SCART1, ZNF562, ZNF549,
ZFP14, RP11-402G3.6, RP11-646I6.3, CCL16, EFCAB3, RP11-448N11.2, AC004076.7, TRPM3, RP11-204M4.1, RP5-1063M23.3, OPRM1, SRGAP1, RP11-432M8.10, POU5F2, AC073387.2, RP11-454P7.3, UBE3AP2, XKR5, RFC5P1, DCAF4L2, FAM153CP, FAM241A, RAX2, ZNF527, DNAJB7,
TEX9, OR4K2, GALR1, RP11-58E21.1, RP11-481N16.1, SLC7A14, RP4-792G4.3, ZPBP2, EIF3EP2, SLC25A45, RP4-725K1.1, A2ML1, CFLAR, KIR3DX1, HSD3BP2, TCAF2, ALPK1, EDDM3A, HNRNPA1P54, OR4A12P, PLEKHA1, CLN5, RP11-678L1.1, TOGARAM2, OR2U1P,
PXMP4, RP11-522B15.1, CTD-3018O17.6, RIPPLY3, OR52A5, ZP2, TRMT9B, ACTR6P1, ZC3H11D, GBP6, CTD-2311M21.2, PKD1L2, ZNF37A, RP11-179G8.1, CTB-95D12.1, PLEKHD1, KCNMB3, YTHDF1P1, ZNF44, RP11-138H8.4, TSHB, CLNS1AP1, PSG6, BNIP3P23, SLC36A2,
APELA, RP3-474G15.1, NIFKP1, RP11-1E11.1, RP11-462B18.1, ZNF493, EPPIN, RP11-286H14.2, PAAF1, CTD-2299I21.1, FAM221B, MTND1P28, NBEAP1, POTEH, ZNF667, FAM228B, ATF4P1, ATF4P2, ENTHD1, UNC13C, TECRL, AL022344.2, NFX1, AC022153.1, RP11-405F3.2

Transcription factor: ZNF529 (zinc finger protein 529)
